# Oviduct (part 4 of 4)

Organism: Homo sapiens
Source: Enrichr library Jensen TISSUES
Set type: genes or proteins expressed in a tissue or cell type
Resource: http://tissues.jensenlab.org/

Genes, continued:
TAF4, MARK4, KATNBL1, RUSC2, RTN1, TRRAP, AURKC, RBM41, GANAB, NKX6-3, THAP11, DVL3, RTP2, TNFRSF9, CCNI2, BST2, PRAF2, GUCY1A2, VCP, GOLGA7, TPPP, NUP133, PIK3C2A, DPF2, VPS29,
CCDC14, TEDC1, RAB10, RBBP5, DGCR6, COL10A1, BHLHA9, MAN2B1, MRE11, SHB, CENPL, SSX2, CALHM5, ZNF219, ILK, PRNT, ZBED8, EXO5, PHLDB3, PCSK5, PPM1J, BIRC7, IKZF4, ADD2, ENY2,
XYLB, PIK3R5, AIF1L, ART5, WBP11, CCNG2, MUC4, MED18, C19orf18, NECTIN1, FXYD2, KIAA1191, OSBPL3, NFRKB, GMNN, HPGD, LMO7, C12orf42, GCSAML, HDGFL3, NHSL2, EOMES, NRSN2, USP17L10, PARN,
ALK, CD200, DOCK11, ENTPD6, SDCCAG8, MPC1, NUMB, CDC42EP4, TRAF4, SLC9A4, NPIPA1, ZNF365, JUN, SLC25A30, LINGO4, C17orf75, ESD, GOLGA8N, WDR37, AMPD2, CELF1, XTBD1, ATP2B3, TGS1, PUS7L,
SPC25, NMS, DHFR2, LRRC9, EFCAB12, DHX37, PRADC1, WNK4, OR5J2, C16orf86, RCHY1, RPS6KA5, NAE1, FBF1, TMEM25, COMMD3, AHNAK2, TMC8, BCR, FRAT1, KATNA1, PLA1A, ANKRD13C-DT, IL18, IFT80,
CNPY3, PNMA6A, GLRX2, CHKA, ARMH1, FOXD4L4, KBTBD7, CLCN5, RELCH, LRRFIP1, CYRIB, MCM2, JAKMIP1, KANSL3, GALNT10, ARHGAP44, FMO4, PCCA, PRELID3B, GPRIN1, EFNA2, PHETA2, LRP2BP, ANKS1A, TET2,
VSIG1, GOLM2, RPUSD2, SQSTM1, IRF2BP1, GGA2, GNA11, EBI3, POM121L2, LRRC43, ANXA5, APOL2, ANKRD12, SMARCA5, ETFBKMT, PCYT1B, ZNF157, SNAP23, UBA3, CARS1, GFI1B, CYC1, FRG2, DCTD, GOLGA5,
CRYBG1, GPAT3, CLSTN3, CLEC16A, ENTREP2, RALGDS, ZMAT5, FBXW7, TMC7, CDCA7L, ABI1, FAM3A, TPP2, TNFRSF17, OR4M1, CNPPD1, CT47A12, PDE5A, NSRP1, WFIKKN1, ADGRB3, PNKP, ZNF703, ZFTRAF1, NAMPTP1,
KRI1, OR51M1, U2SURP, KCTD3, KDM8, LENG1, HSPG2, MEST, OIT3, BMAL1, TSFM, A-575C2, CXorf58, RIMS2, SLC29A3, MCOLN3, PPIL3, PARP10, GRB2, LRPAP1, ATM, TSGA10, NOL4L, LRRK1, RHOB,
FGF9, ARVCF, HOXB9, SEBOX, LCP2, LINC01548, CCDC89, PGGHG, UBALD2, CD9, H1-5, PHTF2, PLPP1, TSC22D4, ZNF354B, CSMD3, ZNF805, TBC1D3F, GRK3, SYNRG, SORT1, MGST2, PCDH7, PAGE2, RHPN1,
PAX3, TRIM44, POF1B, CEACAM16, TMED5, NPHS1, SHROOM1, TMEM150A, FNDC3B, TENT4B, TIPE3, PROSER1, CALHM3, DACT1, HEG1, FNDC11, TRAPPC8, SLC30A9, ZNF74, ZFHX3, BTN1A1, TMPRSS4, ACSM6, ISCU, KLC4,
IRAK3, PPM1N, SH2D4B, FUT3, LIF, GEMIN8, DOCK9, TMED1, FAM135B, SRP68, SERAC1, UQCRB, RYR3, PSMD9, JPT2, EFNB2, CEBPE, TBC1D3, PLA2G4A, CEP128, BEAN1, SH3RF2, BEND6, ZNF222, PRKG1,
RPL41, GSK3B, RFX3, SPATA21, PHLDA1, ZNF497, HSP90AA1, COBLL1, SLC25A10, TNS3, ENOX1, CEP44, MAPDA, SMARCC1, TXNDC16, EIF3A, MGAT2, PTCH1, ZDBF2, USP24, TDRP, MORF4L1, CAD, MFN2, SECISBP2L,
DCUN1D5, SLC9A9, IGFBP7, SKAP1, POLR1E, KCNJ13, WAPL, PJA2, ZBTB35, MPST, GPR173, PIH1D1, ZFP30, PASK, TTLL8, GPR150, ANAPC4, GABRR2, LRRC74A, FAM156A, RRAS, NR4A2, MEGF6, PSG4, CDHR2,
MAEL, MYF5, PPP1R2, GPR152, IFIH1, PARP2, SARS1, WASHC5, RHOJ, GSN, YWHAG, TMEM45B, DEFB121, MRAS, TUB, MRPS17, MYBBP1A, MACROD2, ATG14, TRIM65, GPAT4, SLCO4C1, AGBL4, ATP5F1D, MPP3,
61E3, CDKL3, ORC3, USP49, MFAP3L, RSRP1, PSTPIP2, ATP5PF, SRGAP2, GLRX3, PDP1, CPOX, LAP3, FBXL20, SLAIN2, SCN4B, ADH1A, ZNFX1, FAM171B, SH2D1B, LRRC45, PRKAA2, GAS6, SPARCL1, SOAT2,
KLHL35, PLEKHA4, WDR77, VWA3A, ITPR2, EBNA1BP2, SPATA33, SNX10, FGFRL1, SIN3A, NFU1, PSME3, USP17L21, OGFOD3, SMTNL2, HSF2, GCLC, SH2B2, ZNF577, PNRC2, TMEM151A, BRD4, MTR, ANKRD61, HCRTR2,
ADAM17, ACSL5, KIF18B, PLXNB1, GGPS1, GORASP1, MAP6D1, C1orf226, FSIP2, RPF1, ADRM1, BCAN, TRIR, FLCN, AOC1, CUTC, CHPF2, GRIN2D, NOCT, DISP3, EFCAB3, SBSPON, SLC35D3, G0S2, ZNRF3,
DMXL2, PPIL2, OLIG3, TBL1Y, ATXN7, SYBU, ASIC3, TCIM, TUFT1, QNG1, CCL17, BCL9L, PRKRIP1, KCNQ3, UQCRFS1, EXOC3L2, TUT7, CEP192, EPS15L1, CALHM6, AGAP7P, FASN, TSC2, C9orf163, TPRG1,
KRT38, OTUD7B, LGR4, HBQ1, SLC28A2, PSENEN, CLGN, BTAF1, XIAP, ACOD1, CRACR2B, WDR49, VPS33A, GSS, SNX17, TOPAZ1, ATP5F1B, CEACAM21, DBNDD1, I3L0F6, SIGLEC5, S100A6, UBE2N, PTPN21, KCNAB1,
GBP4, GADL1, DPAGT1, ILF2, PBLD, ISCA2, GFOD2, ZSCAN30, TFAP2D, DOK7, ELOVL5, PRPF39, SYNJ1, RASGEF1C, ANKEF1, CACNA1H, PIGP, FAT3, CIMIP1, EIF3H, MCRIP1, STK4, DERL2, NDUFB4, PDS5B,
PKHD1L1, MRPL13, HDGFL2, PAXIP1, LARS1, OTUB1, FAM161A, RNF207, SPP1, MOB2, TNRC6A, KCNJ2, GTF2IRD1, NDUFB1, RALB, NBN, PTPN9, ZBTB46, CISD1, SLC25A6, COL11A1, SLC31A1, ZBED11, PTPRA, CRAMP1,
FN1, TLE3, IGSF10, PPP1R3C, KLHL13, PHACTR1, ZFPM1, CEACAM6, ITLN1, SSR3, POLR3H, ADAMTSL2, TMEM52B, LRRC8A, STXBP3, TTI1, MRPS11, ATP5PB, CCDC9B, NAT1, BNIP3L, GDF2, ZIM3, NCKIPSD, UBAC1,
ZC2HC1A, ZFP36L1, RANBP6, GSTCD, ABCB8, DYNC2I1, URB1, PCDHB16, PGBD1, ZNF66, LDHAL6B, CDK20, GFM2, TMEM200A, HOXA5, SLC46A3, TRIM73, RBM12, RTTN, PCDHB8, BCLAF1, RFTN2, FCHSD2, CBX6, CFAP126,
CORO1C, UBE2E1, IL1RN, FOXD3, CEP20, FANCG, NOP2, VAMP5, RGS18, FOXN3, PPM1G, H2BC11, SNAPC5, CCDC102A, CCNB1, BORA, RBMXL1, PPP2R2C, MS4A8, EPS8, NFIA, FAM221B, PRR23B, CEP164, CDK5RAP2,
DLEC1, SLC35F4, TSPAN13, ZNF827, SLC12A6, SLC2A14, KYAT3, HOXC10, KAT6B, NYAP2, HK2, HPD, ZNF148, TM4SF5, CFAP70, TMCO6, CNKSR2, LGMN, FAABTP, KLHL18, GPRC5B, SDR16C5, AL583828, CASTOR2, FIMP1,
GIT1, UNC13C, CREB3L3, PRDM15, HECW1, CRNKL1, SIM1, SEPTIN2, ANKRD2, FUBP3, MYG1, PSMA4, DAPK1, SEC23IP, NKAP, SFT2D2, GPR160, THSD1, INSR, BPTF, MPC2, SPTBN2, P2RY13, CALCOCO2, MGA,
APOBEC3H, GBA2, PECR, CRYBB3, RPL18A, LRRC57, CHD3, MGAT5, TENM1, GCNT1, FAAH, PCSK4, EFNB1, P2RY10, TEX12, CLEC17A, RAC2, ZBTB1, COA5, PROSER3, ABHD11, UCN, AIRIM, RHOT1, CFAP65,
DYNLT3, SPINK13, NOP58, GOT2, PTGES, MAMDC2, CCDC47, GYPC, HAUS4, NELFA, ITGB7, C1D, NFS1, GOLGA8O, SLC27A6, ARL5A, SLC44A5, EIF1AY, ARPC2, H2BC26, ARMCX3, LRRC28, GPC2, MYO5B, ZNF608,
TRPM8, LYRM4, CHD5, ZNF45, ZNF567, MOB3A, OGFOD1, GLYR1, ATAD3B, KDM1B, SPHK1, PPP4C, GSPT2, PLPPR4, IDH3B, TAPT1, DIAPH2, OR4K15, BCL6B, RPS7, ZC3H13, FBXW8, PLCB1, ZMYND8, IL7R,
PEAK3, SLC66A1, AMIGO1, CAPZA1, ZNF580, CCDC42, GPR132, NUTF2, EIF2A, DCHS1, OR4X2, TM7SF3, FADD, GPRIN2, ANKRD29, ZSCAN1, ZFPL1, TRIM35, SH3GL1, IFNA17, HNMT, TREML4, DRC8, GPR88, ATP6V1E1,
NR1I3, RSKR, ERN2, GNB5, CNTRL, CRYAB, C20orf202, PSMD11, MTF1, SUPT20H, RREB1, ITGA3, SARNP, MAP3K6, SECTM1, SHISA6, CIRSR, SLC25A22, PHF20, CCDC117, TSHZ3, TRIM7, POTEJ, SGCZ, AVPR1B,
SIAE, DELE1, MCHR1, RPL17-C18orf32, RBM26, VIM, LTB4R2, CABP7, JRKL, SLC28A3, RNF130, CCT8, HIVEP3, GCC1, NONO, UBAP1, LRPPRC, IFNA14, SLITRK4, IRAG1, LRBA, PTPRM, NFIC, ERICH6B, UNK,
RMI1, MAP3K10, ANKRD7, ZNF500, TBPL2, HDAC8, CCNB3, SPMIP8, PRRT4, EZR, NMRAL1, LIAT1, PCDH11X, SNX12, DOCK7, MAD2L2, KLHL11, XRN2, ARHGAP26, SPAG7, PMM1, ADGRF2P, SLC10A2, N4BP3, DNAI7,
HYCC1, OTOF, SLC25A36, SYTL5, SACK1H, YPEL3, TPM1, ZSCAN21, PRR25, RABEPK, INA, CABP5, NCBP2, TBX2, NDUFS5, TTBK2, SNX3, TDRD3, METTL13, CEP170, ADCY4, FLNA, PRSS3, CLEC1A, SLC7A3,
SLC23A2, ZNF516, B4DH84, TRIP11, SIX4, MYOF, FANCC, MMACHC, I3L0H9, BTBD1, ABAT, FUT6, PAWR, MMP8, CACNA1G, MARCHF6, KCTD8, ZNF654, CDK7, MARK3, NHEJ1, RWDD3, SPEN, C3orf18, TSPAN12,
WFDC8, PDE7B, SCRG1, MAP2K4, POLR3A, ERBB3, MICAL2, MINDY1, REPS1, PLEKHF2, ANKFY1, CTHRC1, SAXO1, ZNF2, CNN3, PLIN2, SKA3, LRRC10, TRMT10C, PUS3, NBPF15, CCDC73, TLR5, METTL8, DEDD2,
UNC50, AFAP1, TARBP1, NECAP1, RFX2, CORO1B, TRABD2A, ABHD13, TSPAN16, SCN9A, RIN3, CEP104, SCRIB, DNAI1, MED8, KASH5, ANKMY2, CHMP5, H2BW1, TGM1, HMGN3, NUDT11, GNAI3, MISO1, VTCN1,
MFAP1, LIX1L, GULP1, C5orf22, DDX59, DYNLRB1, CEACAM4, SIRT4, KIF4A, BMERB1, R3HDM4, POLR1B, SPI1, ZNF20, TBX22, FMN2, CWC25, VWC2L, C6orf118, S100A16, MYL12B, MCIDAS, PDP2, MRPL3, PDCD1LG2,
TCTN1, VWA5B2, B4DUG6, LYPD5, IL36A, MGAT4C, ZNF439, ZNF821, GBP3, OR51E1, MAPK8IP2, PTPRB, CASP2, KATNAL1, ZNF33B, GZMA, PPP1R1B, NPEPPS, DCAKD, WHAMM, RAET1E, PDE8A, NOLC1, SNRPC, SNX1,
PISD, PGAP4, LHFPL1, DLG4, GET4, PACRGL, LPCAT1, CTXN1, COL9A3, NELFB, TUFM, CAND1, ADH5, MINDY3, BRINP3, DACH1, ZNF146, SORBS1, CACYBP, HYAL1, RBBP7, ALDH1L2, KDM4A, GRAMD2B, PNPLA7,
GARIN3, CSKMT, ABCA2, TDRKH, ZNF615, EIF3L, PPA1, AMT, ESCO1, CIMIP2A, CPSF4L, ASNSD1, NOAZFP, STX16, TRIM69, PIGB, CIART, CCNYL1, SAMD15, MAN1A2, RORA, TIPARP, CACNG3, RALYL, EXTL1,
ARHGEF37, ADAT1, IL23A, DCHS2, RPL10L, UTS2B, SLC4A1AP, HAGH, MRPS15, SDAD1, CORO2A, AKNAD1, SLC50A1, SLC51B, SKIL, XAGE5, CCDC70, ZC3H11D, PLA2G6, FBXL16, CAPN8, CBLC, ZNF404, LRATD2, MPZL3,
RAP2A, H2BC14, NLRP5, DDB2, ARHGEF40, PIK3R4, DRC7, CHL1, CDKN2A, ZNF839, PSG5, MED6, RTCA, CLDN7, MTA1, TMEM168, NHLH1, ALLC, C2orf69, EPHX3, OR5T3, PPT1, ADAMTSL3, PKIB, PROSER2,
KIFAP3, CLU, FHIP2B, KRTAP21-3, CD300LD, HPS1, PSME4, SSX1, BUB3, EXOC6, CETN1, IPPK, MAP6, IDH2, ATP6AP1, ABCG1, ARFRP1, STK32A, RABL2A, TAS1R1, BRD3, FASTKD3, SYT10, DRD2, EWSR1,
DHDDS, APIP, TOM1L2, TENT5D, CCDC50, RGS6, PAK6, KRTAP8-1, ICAM1, NOP56, METTL5, POLE3, RPS15, DDX25, F5H7K9, DPM1, KIAA0753, CPA1, AL592170, PUSL1, MICOS13, STAU2, ST13, PARP16, FYB1,
CYB5R2, NR1H3, OR51J1, CENPM, PACSIN1, PPP2R1A, LRRC3B, SFXN1, FTSJ3, L1CAM, GARIN5B, RYBP, SDC3, AKAP7, SMG1, EGR3, H2AC19, SH2D3A, SFXN3, MTFMT, TKTL2, RBBP6, PNMA8A, USP42, GABRG1,
LRRC36, GPER1, RAD23A, PACS2, POMP, DGKQ, MAP2, SLAMF7, MRPL49, IL9R, CPT2, FRG2C, STAT5B, ALDH7A1, VSTM1, ZNF628, MUC16, NHLRC2, HIPK1, CTNNA2, SHANK2, PTPRD, CHADL, ROCK2, ERO1B,
GON7, SAPCD2, TAB1, SLC4A9, FGF2, RFPL4A, USP45, KLHL8, NPY5R, ITIH1, CCDC15, APOLD1, NCKAP1, WDR7, MLST8, ACTRT3, BOLA2, ARNT, ACOT6, PKD1, TANC2, HOOK3, SOX8, RAB1B, MRPS28,
BBS4, Q6ZRL6, RABEP2, TMEM200C, CAMTA1, CDKL4, RHBDF2, CDH1, TIMM10B, FCGR2B, PIGZ, CNTF, CCR6, RAPGEFL1, TREM1, GK, TNK2, ZNF576, MAP3K7CL, MAML1, TIRAP, GCA, TYMS, NCF2, IGSF23,
ABHD15, MOSPD2, SMC1A, HNRNPC, CX3CL1, C16orf78, STK32B, COX7C, MAST2, DNAAF2, STARD9, GPRC5A, FABP12, SNX9, DAW1, PRCP, NAA15, MTHFD1, NTAQ1, NSMCE4A, CENPU, CFAP47, LHX5, WAS, DNAJC15,
FANCL, BUB1B, TMEM64, TMEM151B, CRTAC1, MRPL21, TLR4, PI16, CCDC171, CFAP68, EML2, POLH, TFG, SPEF1, STX5, HTR1D, IFTAP, HTRA1, ZNG1E, ATP5MG, CLASRP, LPIN3, WDR86, ATP6V1C2, ATRN,
CLK3, RAPSN, ACSM3, DEF8, GOLGA6L2, COMMD9, DSTYK, HMG20A, ROCK1, PRAMEF12, PDCL, MED4, PAPOLA, ZNF417, PRKCG, FAM163A, TFAP2A, PSMD7, PRAG1, ARHGAP11A, ST3GAL2, ARHGAP29, CPA4, ARHGAP15, ARHGAP5,
LOC388813, CDH12, RTN4RL1, SMG6, BICRAL, LRRC71, A2BGT6, EMID1, TRO, MRPL37, CD46, TRMO, DEPP1, SERPINB6, PCSK6, SNX16, BIRC8, ATP2A3, SSX2IP, AFG2A, FGF3, GNPNAT1, KCTD20, BCL10, TMEM245,
ASRGL1, EEF1A1, SLC5A3, YKT6, PELI1, KDR, GPR83, HS2ST1, PRKRA, PDXDC1, NAPEPLD, LMOD3, VPS37B, IL10, GALNT7, ACTN4, CHST10, DRAP1, PYHIN1, SNTN, CPLANE1, CHMP4B, JKAMP, CCDC51, CST9,
SMARCA4, GRAPL, C22orf23, P2RX1, DPPA5, TCAP, CCDC39, FMO1, KRT7, DNAJC2, POU2AF2, C21orf140, LAMA4, TMEM176B, MET, NAP1L5, TPT1, VSIG4, CP, LCN12, GNPDA2, CMTM2, PI15, PRDX4, ZNF419,
ARC, ZNF502, KIF4B, NSFL1C, NBEA, SLC25A38, TSLIG3B, MLXIP, TCEA3, KARS1, GGT6, AANAT, STAU1, MITD1, KCNMA1, EID2, ARID5A, NUP50, ZNF438, IDUA, LUZP2, SHE, TMEM68, KIF9, CFAP92,
PLA2G1B, MYO1E, BBOF1, PGC, ZFP2, RACGAP1, RPL22L1, NDRG2, PLD6, BTBD10, LGALS9, ZNF69, HEATR3, RPL9, ZNF646, SEPTIN8, CHRDL2, TIMP3, WIF1, FKBP8, LINC02902, HAVCR2, LDB2, TRAPPC2L, ARMCX5,
HDC, LRRC20, PXDNL, PPP1CC, DMRT2, SLC68A1, GLOD4, SEMA6B, ANKRD40, SLC36A4, SMURF1, NDUFS8, PBX3, EDC3, SRCIN1, CTSS, CHUK, PGP, TRAPPC4, MYLK4, NXNL1, RTL8A, FERMT1, ERAP1, PARPBP,
GTF2B, DSE, PANK1, NSA2, XRCC6, QARS, ARAP1, TNFRSF11B, NUDT21, MATCAP1, SCFD2, RBFA, FOXRED2, ARL15, VSIG2, PAGE5, NUDT16, KIFC2, ZNF8, ATG2B, TOR1A, SIPA1L2, PKP3, CHST3, IRX2,
PCDHB14, NELL1, TMEM204, DCDC2C, CHMP7, PHF2, BCAS4, MYMK, RABL6, CCT3, SLC9A7, CCM2, GPR174, EPB41L5, CNTN3, PSMF1, RGL1, CEP97, CIP2A, VPS33B, SDHD, SULT1C4, ARHGDIG, DLGAP4, COL5A3,
PDZRN4, ABHD10, CNOT4, OR10V1, TMED4, EVI2B, BRAT1, LOC728741, PPOX, IL31, OR2M4, DHAS1, SOX2, MFSD8, CTAGE8, SLC20A1, MYB, PAFAH1B2, PKD2L2, FICD, SNX7, CCDC28A, PLCE1, UBXN7, SERINC1,
TTC8, YY1, LNX1, KIF1A, PRDM10, PTPRJ, GLT8D2, IL33R, HOMEZ, NBPF11, FAHD2A, CTBP2, CRISPLD2, WDR31, SMTN, ATP1B1, SSRP1, TMEM59L, TMEM229A, CLEC4C, RUFY2, TSPYL2, MAP3K11, GEMIN6, NCS1,
PAN3, TOX4, HRH4, FEZ1, MRPL20, CGNL1, LPIN2, FAM9B, C10orf62, GALNS, DUSP12, APRT, MX1, ALKBH7, CXADR, RNF31, DCAF4, SERPINC1, NTN4, RPS12, PPP2R2B, HSPH1, DDX1, RPL26, MIPEP,
IPO4, PPFIA3, SRF, USP29, F5H898, CCDC85B, SEMA7A, ANKRD17, TXN2, SOD3, PLAA, KIT, TRIM50, FDXR, VIPAS39, PRRC2A, OS9, STMN1, THAP2, ACADSB, SOCS3, ANKRD23, KMT2D, BRIX1, C1orf116,
EXOC3-AS1, MTX1, CALML4, CTCF, ZNF799, PXYLP1, SLC37A2, ZSCAN18, C9orf40, RBBP8, AP2M1, HAPLN4, POLR2D, NUDCD1, UBA52, CLPP, H2AP, THRA, RAB12, PNPLA5, EIF5A, MSANTD3-TMEFF1, CHST5, ZDHHC5, DMRTB1,
CRPPA, HP1BP3, MBD4, DIAPH3, MAP2K3, SAXO2, ELP2, MTRES1, PLEKHA3, GPR21, RPS6KB2, PLEKHJ1, SUGCT, NLRP1, NVL, BHMT2, C1GALT1C1, MYO15A, ZNF569, HCK, MRPL55, KLHL14, ZBTB8A, TRIM56, DHX58,
CHST2, FIGNL1, F5H2M6, RPS6KA1, RSPH10B2, VPS36, GMPR2, SAXO6, ENTPD2, RAPGEF1, NAPRT, ALPP, RERG, THOC3, TRAPPC11, SLC12A7, PCDHB1, PPEF1, TTLL5, HDX, PIK3C3, HSPA4, ISL1, PDHA1, MT1H,
OTOP1, ARHGAP30, PGM1, RNF170, PPL, ALDOC, CAPN14, IFNA6, SERPINF2, GARIN1A, FGB, SLITRK6, TTC19, CARD16, SERTAD2, WDR43, SLC31A2, CTNND2, PARS2, TALDO1, SERTAD4, TAF10, UTP3, NUDT7, BEX2,
STOX1, GPD1, FAM241A, GLT1D1, TGFB3, ADGRG1, RPGR, RALGAPA1, NDUFB11, DNAH6, CRTC2, SLC7A4, DDHD2, DHRS11, ARL13B, GNL3L, HELZ, LRP5L, DERL3, CSK, SERPINA1, A4D1Z2, SLC30A6, CYYR1, VIT,
JADE1, LGSN, THBS1, SYCP3, MUS81, EFCAB6, CCL2, DCDC1, MYD88, PGRMC1, IARS2, CFAP97D1, BTF3, ACADL, SEC61B, SLC27A2, TOR3A, ACAP1, NIFK, ZNF34, KIAA0586, RPLP1, PSIP1, UBR7, MYT1L,
GPR27, HOXA9, RARRES1, SLC41A1, CFLAR, CARD8, SRPK1, KIF7, TRUB1, ENO2, IL15RA, STX17, COIL, PRDM12, TCAF2, ZNF483, XKR8, PLRG1, GASK1A, RPL13, UQCRC2, LINC01600, THNSL1, GLYATL3, SHPRH,
TF, ZBTB44, DSG2, BRD7, CCDC27, EIF4E, ARHGDIA, ATP2B4, RUNDC3B, ZFAND1, NLRP8, BBOX1, MTERF1, NXPH1, RWDD4, GOLGA1, MAGEA10, ZCWPW1, MRPL57, CSRNP3, AMACR, TRMT5, FAM78B, ZNG1B, ZMIZ2,
OR51D1, SLC38A1, CNPY4, SYT6, CMAS, KLHL4, SGK2, CBX3, NEDD4L, TMEM132A, CAPRIN1, TMCC3, GTPBP1, FZR1, SLC22A24, PON3, QRFP, ANAPC15, TP53I3, TCF25, ZNF875, CFAP77, PNLIPRP3, ARAP3, ASAP1,
KCTD18, DCAF10, PLIN3, ANXA4, DNAJB5, H2AC8, CHAC1, SDHB, RUNX2, SNUPN, KPTN, MAPK15, SIPA1L1, FBXO33, CHERP, FAM91A1, SNX8, PHACTR3, USP44, CD244, THRAP3, IL36R, PODXL2, GPR155, FKBP4,
PRIMPOL, KCTD10, C2CD4B, RIPOR3, PPIL6, KCND3, ITSN1, PPM1B, MAF1, CNST, REEP6, ACER2, ELK3, RORB, SCARA3, PIK3C2B, NKAIN2, CAPN5, RNF212, RRAD, POLR3F, MRPS26, SIGMAR1, PITPNC1, GATA3,
STOM, ATP23, PPIP5K2, FHL1, MYT1, REL, MAK, CETN2, CLDN3, OTUB2, PLCL2, ZNF227, ENDOD1, GNAS, MLYCD, LRRC14B, TSN, RBKS, MAMDC4, TMEM87A, MTHFD2, GFRA3, DDX60L, ALX1, SRA1,
NMU, APOL5, TMEM127, JUP, BCAT1, TRAPPC5, CNBD1, FES, GRB14, ITGB4, CFB, CTF1, EXD2, ZNF324, UFSP2, PLEKHG2, DDX46, NSMCE1, ZNF695, HESX1, TRMT112, TBATA, B2M, QTRT2, CCDC91,
GTPBP8, DCAF12L2, BFSP1, TRMT11, RUSC1, FAM153B, CFAP57, TK1, SACK1C, AKT1, XAGE3, PATZ1, DMAC2L, MATR3, IL40, CSF3R, BOLA1, ERI2, PICALM, ZNF689, ENOPH1, PTPN14, ETF1, CHRNA1, ZNF410,
TMEM187, BAAT, STAT5A, IQCB1, CASS4, TMEM50B, COX6C, FAAP100, PCNX4, RGS5, RXFP3, CPNE4, UCMA, HID1, BARHL1, MRPS30, HPDL, OSBPL9, DTWD1, GABPA, LOC100996643, ASCC1, CBR4, RETNLB, KIAA1958,
MPDU1, VAX1, BTBD19, RAB17, VAMP1, RIF1, ILF3, F2Z313, OXER1, RHEX, IGFL2, GNA12, CCP110, SORBS2, EDEM2, CEP57L1, HYKK, PCMTD1, IFITM5, GRPEL1, KAT2B, LUC7L2, PLA2G12B, BORCS7, PPP1R3B,
RCN2, NDUFA9, RNF122, HJURP, UBE2M, VIPR1, DEFB114, RNF148, PCDHB5, STAR, GTSF1L, TSPAN15, MRGPRD, PRMT5, LY9, TMEM35B, NOTCH1, GNB2, ANKRD45, GEMIN2, SREBF2, SNRNP70, GORAB, SUCLA2, KHDC4,
AGBL5, TRMT1, MAGEB18, BAZ1A, ST8SIA3, C5orf24, H1-1, AGAP2, TLE1, ARFGEF1, CPA5, NAF1, AIP, GLDN, RABAC1, KIAA1217, NEMF, CST8, RTL8B, AMMECR1, ZER1, SNX5, MSH4, PRPF19, VTA1,
VIPR2, DESI1, ZCCHC4, ZNF30, LRIG3, USP25, SLC6A13, DENND2C, GFER, MEF2C, TSPAN4, ZNF750, MALRD1, DHRS7C, PDSS1, MYL9, EP400, SPEM2, LRRN3, NIPSNAP3B, TXN, DPM2, HAL, DAAM2, SACK1B,
RNF222, RIC1, MED9, ARPIN, GOLPH3L, CIROZ, UTP14C, TIMM8A, ANXA13, UBAP2L, POP7, ZNF844, POFUT3, DCAF7, HCFC2, ZFP64, PAX4, FAM153CP, LIN7B, ENDOG, SVIL, MTPAP, ARPC5L, CSTF3, KLHL34,
GATD1, CDK13, DDT, ACTL8, ZNF280D, FOXO3, ZNF44, HYLS1, FAM86B1, TCF12, NPEPL1, SUPT6H, SNX32, SELENOS, H7BYR5, TEX13B, SNAPIN, LEUTX, LRRN1, SPR, NXF5, FKTN, KRT17, PNMT, EIF3C,
CABYR, RAB27B, CDKN1B, TMX4, PCYOX1L, RNF114, INIP, CREBBP, ADCY8, HMGA2, GREM2, CEP57, ARHGAP6, CNMD, HORMAD1, MARCHF10, RXRA, TAF1L, PTGIS, PLK3, GLCCI1, COQ9, FTSJ1, ZNF688, GRTP1,
ZNHIT6, PFN1, FAIM, CCT6A, ERCC3, RPS28, EEF2K, MCCC2, LIPT1, WDCP, SPRING1, SETBP1, RYK, MIB2, LYPD1, ZGLP1, POU2F1, GEM, CMPK2, TRIOBP, DYNC2I2, SLC10A4, PSG3, ITGA7, TPK1,
IL13, ANKRD20A2P, TADA2B, SLFN11, OLAH, PJA1, SPATA2L, VPS13C, DCUN1D4, PELP1, YAP1, RASSF3, COG1, IL17RE, APOBEC3D, SLC8A3, STOML1, SYT17, DHX57, EFCAB7, RAE1, ROBO3, RRP8, BMP2K, ERCC1,
RER1, CDKN2C, RNF5, CALD1, ATP8B2, PRMT3, PPARD, SCIMP, SPTY2D1, DGAT2, GPI, EXOC6B, VWDE, OR52I2, PRIM1, AKAP9, EMC6, ELP3, SAA4, DDX21, BRME1, FAM50A, ARHGEF12, DIPK1C, BACH2,
CST4, ADAMTS20, YIPF7, XPNPEP2, MCOLN2, MRPL38, RBM12B, IWS1, CDH10, TMEM132E-DT, MSTN, MYO5A, DDIAS, NHP2, ZYG11A, CXXC1, GLIS1, HLX, SSBP1, DTX3, ALPL, ADIPOQ, KDELR2, SLC30A5, ITLN2,
TMPO, PSMD2, MRPL1, ANXA9, ARRDC4, CHD4, NAGA, CFTR, C7orf57, ZNF763, ARPC5, STK10, PRUNE2, EIF3G, ZBTB14, PCBD1, HEXIM2, MARVELD3, GDF5, ANK2, DPPA4, SNAI2, ANKRD49, KAT5, TLK1,
SMPD1, AGPAT5, NOSIP, STC1, ATP4B, CABLES2, EDNRA, HMGCS1, SLC9B2, SULF2, ZNF624, KIF19, SANBR, S100A11, WASF3, ZNF135, NR5A2, KIF2A, TTLL9, SERPINB4, DLST, ZNF619, SPANXB1, SERPINB8, FIRRM,
PAPLN, MARCHF2, SUCO, MED15, DMAP1, DNA2, ZFAND2A, PSMA2, ESRP1, SHLD2, GPC1, GET3, TCHH, ERLEC1, ISYNA1, NPIPB7, ATXN3L, BMI1, BRIP1, ZAR1L, KDM4E, B3GALNT1, DLEU1, TMEM255B, TMC2,
CLN6, COMMD10, XKR3, RASGEF1A, YIF1A, SNRNP200, STK40, PRKCSH, INPP4B, FYB2, TMEM9B, WDR75, SLC14A2, KEAP1, FAM151B, COL23A1, RASAL2, MYH15, WDR83, SUSD1, RARS2, TTC33, DEFB108B, PNPO, CHIT1,
VAV3, SCN11A, GNA13, CHD2, TEKT1, WWOX, SCAMP4, SPATA24, RPS4Y1, BEGAIN, FAM131A, IRF9, ZNF101, XKR6, CDR2, EVPL, ZEB1, MDM2, SLC22A25, TRIM25, PRRC2B, AGFG1, COL6A6, PCBD2, THUMPD3,
SLIRP, BMS1, FOXC1, KIAA0825, ACTC1, OLFML3, RSL24D1, MAPKAPK2, UCHL5, TDRD10, TKFC, CCDC125, ST3GAL6, NOA1, RTL8C, UBAP2, IP6K3, TINAG, PTCHD4, MST1, NOL11, PPIC, PYGO1, LANCL2, WFDC5,
WFDC3, MAP2K5, RRAGA, CHRNA3, GM2A, SMIM14, CBL, CREB1, TMEM234, RFC3, OR1S2, MROH1, ZNF503, EIF2S3, NSMAF, CNR1, CYP1A1, SLC9D1, OR4M2, BRMS1, APOL1, VPS26B, RDH13, ERCC2, ITGB3BP,
NAP1L3, ZNF891, C6orf136, RPS6KA2, ZNF804A, ADGRG7, CXorf38, GMEB1, SCGB2A1, MAF, TSPAN19, DENND2D, PRDM11, AUP1, GABRD, TRIM51, CDC16, ZNF813, PLEKHM2, GPC4, EPRS1, PDE9A, IFI30, RFC1, MKRN2,
ZFHX2, ZNF454, CSTB, CSNK1G2, SCRN1, MAP3K21, AQP1, CNBD2, ZRSR2, TBC1D12, C3orf52, PHLPP2, C14orf132, RUNDC1, RSL1D1, ARGLU1, DFFA, AS3MT, SLC7A5, SCAPER, ALS2, OSER1, RIGI, PGPEP1, GCH1,
PAQR9, ADAT3, DNAJC17, DNAJC5, BCAM, VRK2, AMH, TMEM9, A2A3Q1, NDUFC2, PPP3R2, CD3G, RNF145, SASH1, SMOC1, H2AC12, WIZ, BRAP, PTPRU, ARMC6, CYB5R3, KRT10-AS1, ZNF555, AP2B1, IMMT,
COX17, GPKOW, RCCD1, RSPH9, ZNF585A, PRAMEF22, FAM110B, RARB, ADAM7, MMP14, METTL18, DPYSL2, ZNG1F, ADGRD1, LCLAT1, DTNBP1, FGF5, IQCC, CYB5D1, PLEKHA7, COL1A2, DCC, TXNRD3, ZFR, GATAD2A,
EPGN, C16orf89, ANGPTL3, TRIM49C, KRT15, MAGEB17, SLC30A7, ATOX1, SLC27A3, FNDC3A, PAFAH1B3, KCNA10, SERPINB3, TIMP2, RASEF, ADAM29, CDK2AP1, CRIP1, PAICS, ITFG1, H2BC5, TSEN34, MAFG, DNAJB11, CROT,
M6PR, OAS3, FER1L6, EEF1A2, DIP2B, PLD3, STX11, DEGS1, HERPUD2, F2RL1, A8MUH5, PSMC3, NF1, INO80C, OARD1, VDAC3, ARIH1, CTSL, CYP19A1, DPY19L4, DYM, TOM1, NT5C3A, ST7, BEND7,
LRRD1, KRABD2, ARHGAP40, BCL9, NPVF, OR7C2, ERBB2, EEF2KMT, GLP2R, SIMC1, CTSZ, PC, TTF2, CEBPZOS, RAB30, MTX2, TRPC4AP, WDR27, MFSD6, KCNJ12, PRR14, HIPK3, G3BP2, OR10AD1, PUF60,
GRIN2C, LRRC18, ZNF48, MRPS35, AP4S1, TAMM41, ADNP, MRPL28, UBE2E3, YWHAH, TUBA4A, SLCO5A1, C9orf43, HTR7, CUEDC1, CYP2B6, MMP11, ZP2, AAR2, HARS2, TASOR2, ORAI3, PGM2, PPP1R26, LRRC58,
RIOX2, WDR3, NFE2L2, PSMB11, PARP11, B3GALT5-AS1, C1QTNF2, SPATA6L, IFNAR1, RAB11FIP4, SRPK2, FLT3LG, NME3, MYC, ZBTB49, CIT, PRDX2, ALG3, MTO1, GDF15, COX20, MIR1915HG, DNAJB12, KIF11, KRT80,
PTBP1, CNOT12, ARID5B, PROX2, KIFBP, PFKM, PPDPF, LEMD3, HFE, SLC9C2, NID2, SLC44A3, DEFB129, ARL8A, NAA40, FEM1C, DLG1, C1QTNF9, UTRN, KIF13A, NUFIP2, KLHL9, FXYD7, RTN4, STC2,
SLC52A1, CD3D, HMGCS2, VPS51, KPNA3, GNG5, XPA, DENND2B, CIB1, OR5A2, ADAMTSL1, STX2, SKIC8, ZNF566, KCNMB1, INO80D, TESK2, PXDN, BAMBI, PDCD11, TNFRSF11A, AADAT, PRRC2C, ZNF317, ADIPOR2,
ABCA5, FRMD4A, ACP6, THADA, MRPS25, VNN2, CLCF1, RTF1, LOC151174, ADAM32, PLAAT5, DENND4C, TMEM39B, RECQL5, PDZD11, RANBP17, VANGL1, UBTF, UPK1B, PHLDA3, PIMREG, KREMEN2, GNG13, CLCN6, CLIC3,
SOBP, PAX2, PSG11, S1PR1, MACROH2A2, HSH2D, WIPF2, TRIM61, RAB35, FXYD6, DNAJB2, NPM3, SNRNP25, NCAPG, ADAMTS14, YPEL5, ZNF174, TXLNB, MEAK7, TUBAL3, MORC3, SLC16A14, KIAA1671, SF3B1, MTUS2,
APAF1, CCDC122, ZNF622, VPS26C, ELMO3, FBXO6, AAMP, CORO2B, MYOM2, PRR16, LDOC1, LSM7, SACS, KEL, USP50, CDC42EP3, PIGH, NOP10, C1orf35, FKBP1C, PLAC9, GGT2P, ADAMTS2, TMEM126B, GPLD1,
DDX5, PHPT1, RRP1B, THUMPD1, PXMP4, CHRNB3, IQCH, C15orf32, USP30, ZNF541, PITPNM3, PCDH10, TBC1D22A, INTS6, AASS, C22orf15, RIPPLY3, C12orf60, ATPAF2, AGXT2, IFT70A, OR13D1, KCNA2, CARHSP1, NSF,
TCN1, NLRX1, CYTIP, RBM27, GNPDA1, MAPK3, RNF139, P2RY11, SSX3, LINC03122, ABLIM1, GBP1, ANKRD13D, RCBTB2, TEKTL1, RPL26L1, PPM1M, CAPSL, ARHGAP12, C9JKK2, SCAF4, TBL3, ARHGEF11, LIMS1, PHF3,
STIM1, EHF, NUCB1, PHB1, XAF1, ZKSCAN8, LRCH3, C6orf52, SDR39U1, CFAP46, MAN2A2, PALMD, DNTTIP1, PIK3R1, RAD51B, RGCC, NLRC4, TYROBP, ASPHD1, HMMR, AMZ1, SHANK1, MATK, NEURL4, SPTLC1,
CAPZB, SH3GLB1, TRAK1, DYNC1I1, CHD1L, NBAS, CUX2, TMPRSS11F, AGBL2, MMP19, Q8NAX6, SPTBN1, BCL7A, CPD, RPP14, HCFC1, WRAP73, EVC, TMEM44, ABCB9, CMKLR2, C11orf52, NODAL, PRR23C, CSTF1,
ATP1B4, MBTD1, DEPDC4, ZNF121, JAML, ULK2, PFKFB3, IFNA10, RPS26, EDDM3B, LCT, KIAA0513, PPM1E, FAM221A, ALG1L1P, SV2C, CILP, DTWD2, CLNS1A, ASH1L, URAD, METRN, CPPED1, FAM89A, ORC4,
PRKAB2, CELSR2, DGKH, MRPS18C, LINC02907, PRMT1, GNS, CAVIN4, NBPF6, STARD3NL, MRPS9, PRKCB, LSM4, LGR5, ALDOA, PTCD3, C8orf34, C9orf72, C10orf90, PRDX6, BACH1, DAPK3, TLX3, NANS, PLP1,
DRG2, TMEM41A, GNMT, GRWD1, TCEAL3, PRICKLE2, AFF3, CPSF3, IL1RAPL2, MOCS3, GID8, C12orf43, AQP3, AKAP13, ZSCAN4, RPL14, LRRC37A, SAMSN1, NOL3, SEC24C, XPO7, GSKIP, TRPM1, AVPI1, ENKUR,
SYT5, BTBD3, UBASH3B, CARMIL2, NUFIP1, ARFIP2, MPG, LGALSL, H2AC14, SRSF10, ARHGAP21, RAB19, GCOM1, DNTTIP2, MPHOSPH9, NEBL, MFSD11, TRIM46, SLF1, OSBPL1A, MAP2K1, ZNF239, MTIF3, FUZ
